# GO0006390 transcription from mitochondrial promoter

Organism: Mus musculus
Source: miEAA, miRWalk GO mature

microRNAs (4):
mmu-miR-30e-5p, mmu-let-7b-5p, mmu-miR-7b-5p, mmu-miR-15a-5p
